Organism: Macaca mulatta
Source: Gene Ontology annotations
Aspect: biological process
Evidence codes: IBA biological aspect of ancestor; IEA electronic annotation

Genes annotated directly (2):
- CD320 (CD320 molecule): involved in, IEA
- TNFRSF13C (TNF receptor superfamily member 13C): involved in, IBA

GO term: B cell costimulation
The process of providing, via surface-bound receptor-ligand pairs, a second, antigen-independent, signal in addition to that provided by the B cell receptor to augment B cell activation.
Identifier: GO:0031296
Synonyms: B cell co-stimulation; B lymphocyte co-stimulation; B lymphocyte costimulation; B-cell co-stimulation; B-cell costimulation; B-lymphocyte co-stimulation
Parent terms: is a lymphocyte costimulation; is a positive regulation of B cell activation
